Set: PMC9892899-Table 4.docx-3-ARAF ARAF
Species: Homo sapiens
Database: Enrichr library Rummagene kinases
Study: PMC9892899
Set type: gene sets mined from supplementary tables of open-access papers
Resource: https://rummagene.com/

Genes (14):
FGFR4, HNF1A, CDK6, MDM2, PIK3CA, CTNNB1, FANCA, NOTCH2, TOP1, BRCA2, RET, KIT, SMAD4, PTPN11
